Organism: Danio rerio
Source: Alliance of Genome Resources disease annotations
Evidence codes: IEA electronic annotation

Associated genes (1):
- dync2i2 (dynein 2 intermediate chain 2): implicated via orthology, IEA based on DYNC2I2 (Hsa)

Disease: short-rib thoracic dysplasia 11 with or without polydactyly
An asphyxiating thoracic dystrophy that has material basis in homozygous or compound heterozygous mutation in the WDR34 gene on chromosome 9q34.
Identifier: DOID:0110095
Synonyms: SRTD11
Parent terms: is a asphyxiating thoracic dystrophy; is a autosomal recessive disease
